Organism: Mus musculus (genes given as human orthologs)
Source: Harmonizome dataset MPO Gene-Phenotype Associations
Set type: phenotype
Association: gene-phenotype associations from phenotyping studies of knockout mice
Measurement: association by various assays depending on phenotype

Genes (22):
- WDR19 (WD repeat domain 19)
- RAD23B (RAD23 nucleotide excision repair protein B)
- EDNRB (endothelin receptor type B)
- RSPO2 (R-spondin 2)
- TBC1D32 (TBC1 domain family member 32)
- GLI3 (GLI family zinc finger 3)
- TCOF1 (treacle ribosome biogenesis factor 1)
- KIF7 (kinesin family member 7)
- ZEB1 (zinc finger E-box binding homeobox 1)
- NDST1 (N-deacetylase and N-sulfotransferase 1)
- MYH10 (myosin heavy chain 10)
- RPL38 (ribosomal protein L38)
- DISP1 (dispatched RND transporter family member 1)
- TBX10 (T-box transcription factor 10)
- SOX11 (SRY-box transcription factor 11)
- MKS1 (MKS transition zone complex subunit 1)
- WNT9B (Wnt family member 9B)
- SATB2 (SATB homeobox 2)
- CDON (cell adhesion associated, oncogene regulated)
- RPGRIP1L (RPGRIP1 like)
- LRP6 (LDL receptor related protein 6)
- TGIF1 (TGFB induced factor homeobox 1)

Gene list: abnormal upper lip morphology
any structural anomaly of the muscular fold forming the superior border of the mouth (Mammalian Phenotype Ontology, MP_0012523)
Link: http://www.informatics.jax.org/searches/Phat.cgi?id=MP:0012523
